Organism: Homo sapiens
Source: CellMarker 2.0
Tissue: Undefined
Condition: Hypophysoma 

Marker genes (1):
- CD68 (CD68 molecule): experiment (PMID 30867568)

Cell type: Macrophage, Undefined, Hypophysoma
Cell Ontology: CL:0000235
Papers: Tumor microenvironment defines the invasive phenotype of AIP-mutation-positive pituitary tumors. Oncogene 2019 (PMID 30867568)
